# regulation of trans-synaptic signaling

Organism: Homo sapiens
Source: Harmonizome dataset GO Biological Process Annotations 2023
Set type: biological process
Association: gene-biological process associations from curated gene annotations
Measurement: association by literature curation

Genes (37):
- ABR (ABR activator of RhoGEF and GTPase)
- BCR (BCR activator of RhoGEF and GTPase)
- BTBD9 (BTB domain containing 9)
- CACNA1A (calcium voltage-gated channel subunit alpha1 A)
- CACNA1B (calcium voltage-gated channel subunit alpha1 B)
- CDKL5 (cyclin dependent kinase like 5)
- CX3CR1 (C-X3-C motif chemokine receptor 1)
- EIF4EBP2 (eukaryotic translation initiation factor 4E binding protein 2)
- FABP5 (fatty acid binding protein 5)
- GRIA1 (glutamate ionotropic receptor AMPA type subunit 1)
- GRIA2 (glutamate ionotropic receptor AMPA type subunit 2)
- GRIA3 (glutamate ionotropic receptor AMPA type subunit 3)
- GRIA4 (glutamate ionotropic receptor AMPA type subunit 4)
- GRID1 (glutamate ionotropic receptor delta type subunit 1)
- GRID2 (glutamate ionotropic receptor delta type subunit 2)
- GRIK1 (glutamate ionotropic receptor kainate type subunit 1)
- GRIK2 (glutamate ionotropic receptor kainate type subunit 2)
- GRIK3 (glutamate ionotropic receptor kainate type subunit 3)
- GRIK4 (glutamate ionotropic receptor kainate type subunit 4)
- GRIK5 (glutamate ionotropic receptor kainate type subunit 5)
- GRIN3A (glutamate ionotropic receptor NMDA type subunit 3A)
- GRIN3B (glutamate ionotropic receptor NMDA type subunit 3B)
- IQSEC2 (IQ motif and Sec7 domain ArfGEF 2)
- LRP8 (LDL receptor related protein 8)
- LRRC4 (leucine rich repeat containing 4)
- LRRC4C (leucine rich repeat containing 4C)
- NLGN1 (neuroligin 1)
- NLGN2 (neuroligin 2)
- NLGN3 (neuroligin 3)
- NLGN4X (neuroligin 4 X-linked)
- NLGN4Y (neuroligin 4 Y-linked)
- NOL3 (nucleolar protein 3)
- NRG3 (neuregulin 3)
- PPP3CA (protein phosphatase 3 catalytic subunit alpha)
- PXK (PX domain containing serine/threonine kinase like)
- RELN (reelin)
- SLC4A8 (solute carrier family 4 member 8)

Link: http://amigo.geneontology.org/amigo/term/GO_0099177
